Set: dendrite development (GO:0016358)
Species: Drosophila melanogaster
Database: FlyEnrichr library GO Biological Process GeneRIF Predicted zscore
Set type: genes predicted for the term from their co-expression with genes already linked to it

Genes (53):
- Src42A (Src oncogene at 42A)
- esn (espinas)
- drl (derailed)
- Rbfox1 (RNA-binding Fox protein 1)
- unc-13 (unc-13)
- PlexB (Plexin B)
- ewg (erect wing)
- pod1 (pod1 coronin)
- Sema2b (Semaphorin 2b)
- Psi (P-element somatic inhibitor)
- wdb (widerborst)
- pum (pumilio)
- Cap-H2 (Chromosome associated protein H2)
- Eip75B (Ecdysone-induced protein 75B)
- DIP2 (DISCO Interacting Protein 2)
- brat (brain tumor)
- Sxl (Sex lethal)
- Fak (Focal adhesion kinase)
- Nrg (Neuroglian)
- Wnt5 (Wnt oncogene analog 5)
- Ephrin (ephrin)
- Ten-a (Tenascin accessory)
- Sema1a (Semaphorin 1a)
- DCP2 (Decapping protein 2)
- tow (target of wingless)
- Nrx-IV (Neurexin IV)
- TBPH (TAR DNA-binding protein-43 homolog)
- RabX4 (RabX4)
- Acn (Acinus)
- CadN (Cadherin-N)
- S6kII (Ribosomal protein S6 kinase II)
- EcR (Ecdysone receptor)
- emc (extra macrochaetae)
- Galphao (G protein alpha subunit o)
- tara (taranis)
- fz2 (frizzled 2)
- jing (jing)
- Mkk4 (MAP kinase kinase 4)
- Zyx (Zyxin)
- robo1 (roundabout 1)
- nmo (nemo)
- hbs (hibris)
- Lar (Leukocyte-antigen-related-like)
- kug (kugelei)
- Toll-7 (Toll-7)
- unc-5 (unc-5)
- RhoGAPp190 (Rho GTPase activating protein p190)
- gogo (golden goal)
- AGO1 (Argonaute-1)
- elav (embryonic lethal abnormal vision)
- stan (starry night)
- sd (scalloped)
- Cirl (Calcium-independent receptor for alpha-latrotoxin)
